# positive regulation of Ras protein signal transduction

Organism: Mus musculus
Source: miEAA, miRPathDB GO Biological process mature

microRNAs (5):
- mmu-miR-3073a-3p
- mmu-miR-466c-5p
- mmu-miR-186-5p
- mmu-miR-466o-5p
- mmu-miR-466b-5p
